Organism: Homo sapiens
Source: Orphanet rare diseases and associated genes

Associated genes (1):
- KIF7 (kinesin family member 7): disease-causing germline mutation(s), PMID:22587682

Disease: Multiple epiphyseal dysplasia-macrocephaly-facial dysmorphism syndrome
A rare primary bone dysplasia characterized by the association of multiple epiphyseal dysplasia with macrocephaly and dysmorphic facial features (such as frontal bossing, hypertelorism, flat malar region, low-set ears, and short neck). Patients are of normal stature and present with joint swelling and genu valgum. Additional reported manifestations include clinodactyly, spindle-shaped fingers, and pectus excavatum.
Identifier: ORPHA:166024
Parent terms: is a Multiple epiphyseal dysplasia
